male reproductive system disease
Xenopus tropicalis, Alliance of Genome Resources disease annotations

A reproductive system disease that affects male reproductive organs.

Identifier: DOID:48
Synonyms: male genital disease; male genital diseases
Parent terms: is a reproductive system disease; is a Male Urogenital Diseases
Child terms with annotated genes: epididymis disease (4); spermatic cord torsion (2); male infertility (169); varicocele (9); penile disease (55); sexual dysfunction (42); testicular disease (98); prostate disease (455); infertility (191); Male Genital Neoplasms (432); Sexually Transmitted Diseases (160)
Further genes annotated only to more specific terms: 850
Evidence codes: IEA electronic annotation

Associated genes (1):
- wt1 (WT1 transcription factor): marker via orthology, IEA based on WT1 (Hsa)
